positive regulation of cell cycle arrest
Homo sapiens, miEAA, miRPathDB GO Biological process mature

microRNAs (57):
- hsa-let-7b-5p
- hsa-miR-106a-5p
- hsa-miR-106b-5p
- hsa-miR-1207-5p
- hsa-miR-125a-5p
- hsa-miR-125b-5p
- hsa-miR-1297
- hsa-miR-140-5p
- hsa-miR-141-3p
- hsa-miR-148a-3p
- hsa-miR-152-3p
- hsa-miR-17-5p
- hsa-miR-181a-5p
- hsa-miR-181b-5p
- hsa-miR-182-5p
- hsa-miR-183-5p
- hsa-miR-185-5p
- hsa-miR-196b-5p
- hsa-miR-200b-3p
- hsa-miR-200c-3p
- hsa-miR-203a-5p
- hsa-miR-20a-5p
- hsa-miR-20b-5p
- hsa-miR-212-3p
- hsa-miR-223-3p
- hsa-miR-24-3p
- hsa-miR-25-3p
- hsa-miR-26a-5p
- hsa-miR-30a-5p
- hsa-miR-32-5p
- hsa-miR-328-5p
- hsa-miR-34a-5p
- hsa-miR-363-3p
- hsa-miR-3659
- hsa-miR-367-3p
- hsa-miR-376c-3p
- hsa-miR-410-3p
- hsa-miR-429
- hsa-miR-4325
- hsa-miR-4428
- hsa-miR-4720-3p
- hsa-miR-5003-5p
- hsa-miR-519a-3p
- hsa-miR-519c-3p
- hsa-miR-572
- hsa-miR-574-3p
- hsa-miR-663a
- hsa-miR-6740-5p
- hsa-miR-6755-5p
- hsa-miR-6805-5p
- hsa-miR-6885-5p
- hsa-miR-8076
- hsa-miR-92a-3p
- hsa-miR-92b-3p
- hsa-miR-93-5p
- hsa-miR-935
- hsa-miR-98-5p
